Organism: Escherichia coli K-12
Source: Gene Ontology annotations
Aspect: biological process
Evidence codes: IMP mutant phenotype; NAS non-traceable author statement

Genes annotated directly (5):
- nikE (Ni(2(+)) ABC transporter ATP binding subunit NikE): involved in, NAS PMID:22885853; IMP PMID:7934931
- nikD (Ni(2(+)) ABC transporter ATP binding subunit NikD): involved in, NAS PMID:22885853; IMP PMID:7934931
- nikB (Ni(2(+)) ABC transporter membrane subunit NikB): involved in, NAS PMID:22885853; IMP PMID:7934931
- nikA (Ni(2(+)) ABC transporter periplasmic binding protein): involved in, NAS PMID:22885853
- nikC (Ni(2(+)) ABC transporter membrane subunit NikC): involved in, NAS PMID:22885853; IMP PMID:7934931

Complexes and other annotated entities (1):
- Nickel ABC transporter complex: involved in, NAS PMID:22885853

GO term: nickel cation import across plasma membrane
The directed movement of nickel cations from outside of a cell, across the plasma membrane and into the cytosol.
Identifier: GO:0098716
Synonyms: nickel cation import into cell
Parent terms: is a nickel cation transmembrane transport; is a inorganic cation import across plasma membrane
